# apical protein localization (GO:0045176)

Organism: Caenorhabditis elegans
Source: WormEnrichr library GO Biological Process GeneRIF Predicted zscore
Set type: genes predicted for the term from their co-expression with genes already linked to it

Genes (200):
bicd-1 vab-10 col-76 mig-6 pry-1 col-99 dex-1 C34C12.6 dep-1 rga-2 inx-5 peb-1 noah-1 ldb-1 dnbp-1 alg-1 cdh-3 dys-1 igcm-1 grdn-1 noah-2 attf-4 grh-1 C09F9.2 nab-1
sorb-1 lron-11 let-4 gldi-9 toca-1 B0198.3 aat-3 unc-112 zoo-1 sdpn-1 ptp-1 lam-2 unc-53 unc-52 bam-2 clec-78 pes-4 mrp-1 sym-1 unc-115 unc-83 C11E4.6 kin-20 asd-2 eps-8
unc-51 ptr-25 syg-2 syd-2 cutl-28 ZC190.4 emb-9 unc-44 pdi-2 jph-1 mig-10 frm-2 pat-2 gogo-1 egl-44 ttyh-1 tmem-24 sec-16A.2 gei-1 jmjd-3.1 eef-1A.2 lim-8 pat-4 atgp-1 apa-2
chts-1 Y64G10A.7 ddr-1 W05B5.1 lrch-1 apl-1 F43B10.1 slo-1 osg-1 C01B10.11 sma-9 fdgt-1 T28D6.4 R03H10.2 exc-7 sup-26 lin-17 sup-12 shn-1 frm-7 tag-278 syg-1 atf-2 clc-8 oac-46
F42C5.9 nhr-3 hda-4 set-19 C06B8.7 madd-2 rig-1 rsf-1 hlb-1 deb-1 let-805 tln-1 W01C8.5 nlr-1 sup-37 hum-6 ncam-1 mig-15 pan-1 fln-2 T19C4.1 hsp-3 inx-13 F21C10.7 ptp-3
zfh-2 F10G8.8 ebax-1 cdh-9 rgl-1 wdr-62 vab-19 acn-1 exc-5 ftt-2 myrf-2 dre-1 prmn-1 dlg-1 T04B8.5 Y65B4BL.1 K10D3.4 let-2 ttx-1 C14B9.2 set-30 ZK287.1 tns-1 crb-1 plx-2
egl-19 D2005.6 acy-3 unc-70 uig-1 scd-1 tub-2 sdn-1 F52G3.1 snf-1 gly-6 ptrn-1 W06H8.6 ajm-1 efn-2 rrc-1 hlh-30 F11D5.1 zag-1 gid-2 hbl-1 clc-6 Y75B8A.6 ephx-1 dgn-1
F26A10.2 tsp-14 T19B10.5 hum-4 cst-2 K09F5.6 jac-1 frm-5.1 cdh-5 soc-2 unc-73 cdh-1 tmc-2 blmp-1 ltd-1 W03G11.4 F14B8.5 gpb-1 egl-30 ddr-2 rga-9 fhod-1 tag-343 unc-82 spc-1
